resistance to X-rays during vegetative growth
Schizosaccharomyces pombe, PomBase single-locus phenotype annotations

A cell phenotype observed in the vegetative growth phase of the life cycle in which cells show decreased sensitivity to X-rays.

Identifier: FYPO:0009062
Synonyms: increased vegetative cell population growth during cellular response to X rays; increased vegetative cell population growth during cellular response to X-rays; resistant to X rays during vegetative growth; resistant to X-rays during vegetative growth
Parent terms: is a resistance to ionizing radiation during vegetative growth

Genes whose perturbation gives this phenotype (33):
- atf1 (Atf-CREB family transcription factor Atf1): atf1delta (deletion, cell growth assay) PMID:37787768
- atg43 (mitophagy receptor Atg43): atg43delta (deletion, cell growth assay) PMID:37787768
- ath1 (ataxin-2-like protein): ath1delta (deletion, cell growth assay) PMID:37787768
- atp2 (F1F0 ATP synthase subunit beta): atp2delta (deletion, cell growth assay) PMID:37787768
- atp4 (F0-ATPase subunit atp4): atp4delta (deletion, cell growth assay) PMID:37787768
- cap1 (adenylyl cyclase-associated protein Cap1): cap1delta (deletion, cell growth assay) PMID:37787768
- cbp1 (ARS-binding protein Cbp1): cbp1delta (deletion, cell growth assay) PMID:37787768
- ccq1 (shelterin complex HEAT repeat subunit Ccq1): ccq1delta (deletion, cell growth assay) PMID:37787768
- cmc2 (cytochrome c oxidase biogenesis protein cmc2): cmc1delta (deletion, cell growth assay) PMID:37787768
- cti1 (Cut3-interacting exosome subunit Cti1): cti1delta (deletion, cell growth assay) PMID:37787768
- cyc3 (cytochrome c heme lyase): cyc3delta (deletion, cell growth assay) PMID:37787768
- ecm33 (extracellular leucine-rich repeat domain, receptor L domain-like Ecm33): ecm33delta (deletion, cell growth assay) PMID:37787768
- eng1 (cell septum surface endo-1,3-beta-glucanase Eng1): eng1delta (deletion, cell growth assay) PMID:37787768
- erp2 (COPII-coated vesicle-associated protein Erp2/3/4): erp2delta (deletion, cell growth assay) PMID:37787768
- ltv1 (ribosome biogenesis protein Ltv1): ltv1delta (deletion, cell growth assay) PMID:37787768
- mub1 (MYND-type zinc finger protein Mub1): mub1delta (deletion, cell growth assay) PMID:37787768
- naa20 (NatB N-acetyltransferase complex catalytic subunit Naa20): naa20delta (deletion, cell growth assay) PMID:37787768
- nop52 (Nop52 family nucleolar protein): nop52delta (deletion, cell growth assay) PMID:37787768
- ogm4 (ER membrane O-mannosyltransferase Ogm4): ogm4delta (deletion, cell growth assay) PMID:37787768
- pmc1 (P2 type calcium transporting P-type ATPase Pmc1): pmc1delta (deletion, cell growth assay) PMID:37787768
- puf5 (pumilio family RNA-binding protein Puf5): puf5delta (deletion, cell growth assay) PMID:37787768
- rpl39 (60S ribosomal protein eL39 RPL39): rpl39delta (deletion, cell growth assay) PMID:37787768
- rps1101 (40S ribosomal protein uS17): rps1101delta (deletion, cell growth assay) PMID:37787768
- rps502 (40S ribosomal protein uS7): rps502delta (deletion, cell growth assay) PMID:37787768
- rud3 (golgin protein Rud3): rud3delta (deletion, cell growth assay) PMID:37787768
- sdc1 (Set1C complex and Lid2 complex subunit, Dpy-30 domain Sdc1): sdc1delta (deletion, cell growth assay) PMID:37787768
- spc2 (signal peptidase subunit Spc2): spc2delta (deletion, cell growth assay) PMID:37787768
- SPOM_SPBPB10D8.07C (transporter): ssu4delta (deletion, cell growth assay) PMID:37787768
- SPOM_SPCC1259.16 (uncharacterized protein): SPCC1259.16delta (deletion, cell growth assay) PMID:37787768
- SPOM_SPCC825.01 (ATP-binding cassette protein): SPCC825.01delta (deletion, cell growth assay) PMID:37787768
- spt6 (transcription elongation factor Spt6): spt6delta (deletion, cell growth assay) PMID:37787768
- ubi1 (ubiquitin-60S ribosomal protein L40 fusion protein): ubi1delta (deletion, cell growth assay) PMID:37787768
- vps26 (retromer complex arrestin related endocytic adaptor ubunit Vps26): vps26delta (deletion, cell growth assay) PMID:37787768
